# mitochondrial inner membrane fusion

Organism: Aspergillus nidulans FGSC A4
Source: Gene Ontology annotations
Aspect: biological process
Evidence codes: IEA electronic annotation

The membrane organization process that joins two mitochondrial inner membranes to form a single membrane.

Genes annotated directly (1):
- ANIA_01093 (dynamin-related GTPase MGM1): involved in, IEA

Identifier: GO:1990627
Synonyms: mitochondrion inner membrane fusion
Parent terms: is a inner mitochondrial membrane organization; part of mitochondrial fusion
